Set: GOCC_SUPRAMOLECULAR_COMPLEX
Species: Mus musculus
Database: MSigDB 2026.2.Mm, GO cellular component
Description: supramolecular complex
Exact source: GO:0099080

Members (1910):
Cd2bp2, Map2k1, Gm24644, Gm23386, Mef2c, Kif11, Abcc9, Iqgap2, Ddx39a, Dyrk1a, Krtap12-1, Alyreffm1, Cbx5, Tpm3, Eif4ebp2, Trim54, Ago2, Ttll1, Twf1, Krt12, Ddx5, Mrtfb, Gas7, Aknad1, Nsl1,
Tekt1, Krt75, Dsn1, Prpf8, Kat2b, Actl6a, Cfap96, Ppp1r8, Srp54a, Cdc34, Cfap53, Ddx1, Helz, Stk11, Dcn, Col24a1, Trim30c, Cenps, Grcc10, Coro2a, Eaf2, Mael, Snrpb2, Cfap107, Ncbp3,
Grb7, Mfsd2a, Cep57l1, Fbn2, Mfap1a, Kazn, Spc25, Hexim2, Ak1, Col6a2, Rtel1, Plk5, Fam110a, Kif3b, Hspb1, Cct6a, Spmip9, Cep57, Atp6v0a1, Kat5, Psma6, Sarnp, Krtap4-16, Fastkd2, Tap2,
Cldn11, Hsbp1, Arfgef2, Krtap4-20, Atxn2, Col5a3, Serpinb1b, Sf3a1, Itgb1bp2, Mir1843a, Lrrc39, Krtap10-34, Srsf3, Cenpv, Ppp6r2, Krt83, Tut1, Kcnn3, Kifc1, Thoc6, Kif21a, Dync2h1, Bard1, Klf15, Wbp11,
Spmip11, Mybphl, Sco2, Cenpi, Dync1i2, Hnrnpm, Vtn, Lrwd1, Ankrd1, Gm22728, Cavin4, Dach1, Snrpc, Fev, Gm26183, Ska2, Cnp, Nek2, Pum2, Aurka, Twf2, Surf2, Tubb3, Timm50, Afap1,
Smarce1, Map3k11, Adprhl1, Lox, Dnajb6, Myh2, Dcps, Srsf11, Map1a, Epas1, Trip12, Fgf13, Dhx36, Pspc1, Kif24, Krtap24-1, Psen1, Phf7, Tubb2b, Mns1, Krt6a, Bcl6, Rps4x, Cd274, Ltbp3,
Zfp207, Slmap, Zc3h13, Krt72, Fbxo28, Nxf3, Abitram, Lrpprc, Lsm10, Serpinb1a, Igbp1, Tcf12, Megf9, Actn2, Pin1, Litaf, Nrp1, Orc2, U2af2, Ssb, Chmp7, Eif3a, Krtap9-20, Efhb, Ina,
Ago1, Cdc5lrt8, Spc24, Tpgs2, Ppl, Col10a1, Smpx, Fibp, Gcat, Gcnt1, Cyld, Acin1, Gtf2b, Mical2, Cnot7, Apobec3, Cyp2a5, Slc8a2, Tcf15, Pak1, Mapk14, Enkd1, Synpo2l, Fkbp1b, Krtap27-1,
Cfap90, Fam184a, Stau2, Bag2, Rab11fip5, Rptor, Krt28, Tjp1, Sqstm1, Jam3, Tbrg4, Sncaip, Mmrn2, Ccnl1, Ascc3, Zfp36, Adora2a, Sumo1, Krt34, Poldip3, Rnf113a1, Ntn4, Tcim, Mapre3, Mybpc1,
Pnrc2, Ndufb1, Nup43, Mmp2, Mad2l1, Slc4a1, Tiam1, Plcb1, Hinfp, Synm, Map4, Fbxl22, Sf3a3, Mid1, Tubgcp3, Krt8, Dbnl, Apc, Simc1, Espn, Cyp2a4, Krtap10-26, Dgkz, Lsg1, Nufip2,
Tnnt3, Krtap4-8, Prpf40a, Esx1, Kif21b, Kif12, Hnrnpk, Ythdf2, Tdpoz4, Larp1, Cltc, Ccdc66, Clip1, Krtap13-21, Ogg1, Sry, Pdlim7, Eif4a3l1, Ncl, Vcan, Oip5, Krt39, Dlc1, Mtcl1, Srsf6,
Thrap3, Ice1, G3bp2, Trim5, Myo9b, Acta1, Ddx4, Timp4, Sphkap, Gatad2b, Ubap2l, Arih1, Myo9a, Camsap2, 2310079G19Rik, Ang5, Krtap16-1, Myl2, Eaf1, Sf3b2, Lmnb1, Haus2, Dcx, Clasp1, Hp1bp3,
Ankrd34c, Pias3, Hnrnpab, Aurkc, Spdl1, Gtsf1, Snrnp40, Alyref2, Atp2a1, Spmip5, Sarm1, Trim32, Krt79, Ppp2r5a, Cacna1s, Rfxap, Krtap1-3, Ak6, Actg1, Chmp3, Cyp2a12, Cct8, Fam193b, Fbln2, Loxl3,
Hipk1, Sri, Synj2, Rplp0, Krtap9-21, Upp2, Rock1, Smn1, Spopfm2, Cenpl, Gm25913, Nynrin, Top1, Krtap13-23, Bub3, Vps16, Rbbp6, Lmod3, Mecom, Camsap3, Arl6, Togaram1, Sfpq, Ang6, Snca,
Trim25, Lsm14a, Cenpm, Sprtn, Spopfm3, Bcas2, Gli3, Ep400, Cenpa, Calm3, Odam, Psma2, Reep1, Mybpc3, Rab3d, Dctn1, Atat1, Pdlim2, Krtap13-20, Tubb1, Ank1, Plk1, Kif1b, Vps11, Numa1,
Krt81, Katnal2, Baiap2, Was, Krtap9-3, Larp4, Sco1, Cst3, Krt1, Kcnn1, Unc45b, Btbd2, Ttn, Ss18l1, Arl3, Pdlim1, Wac, Kifc5b, Zwint, Krtap13-24, Carmil1, Srprb, Tmod4, Ifi204, Psen2,
Actr3, Nckap5l, Phf2, Cimip2c, Pdlim4, Efemp1, Myl12b, Exo5, Upf2, Apex1, Banp, Col20a1, Henmt1, Smg5, Rufy1, Snrpg, Cep112, Aicda, Rsrc1, Myh8, Krtap4-22, Fastk, Pkp1, Hif3a, Cdk5r1,
Lrrc10, Pan2, Cenpk, Polb, Misp, Septin2, Tnnt2, Col18a1, Mapk9, Samd4b, Pnn, Hnrnpa2b1, Rsph1, Krtap3-2, Avil, Rnf4, Serpinb1c, Ank3, Krtap10-23, Dcdc2c, Kcne1, Ncapd3, Tnrc6b, Atxn2l, Ddx3x,
Shroom4, Ablim2, Ryr1, Wtap, Cfap100, Dync1i1, Habp4, Lhpp, Rac1, Kcnn2, Rbm4b, Il16, Myom2, Drd4, Rbm20, Ppp4r3a, Nr1h4, Baz2a, Krtap9-1, Mical1, Actl6b, Fhod3, Jup, Zfand1, Psmc2,
Vcp, Polr2d, Gm22767, Cotl1, Ruvbl1, Dnm1l, Psma4, Tcp1, Scn1a, Myoz1, Dek, Prcc, Fkbp1a, Rsbn1l, Col1a2, Psmc3, Trappc12, Hdac4, Prph, Cops4, Kifc2, Jph2, Myom3, Pierce2, Cnot9,
Nefm, Nrde2, Nr2f6, Khnyn, Cenpp, Smarcc2, Tnnc2, Arpc2, Cpeb1, Cfap95, Tmod3, Smg7, Pabpn1, Aipl1, Scn3b, Limd1, Csrp2, Fbn1, Vps18, Dnaja3, Knstrn, Cttn, Arhgap4, Krtap10-35, Gdpd2,
Csde1, Eapp, S100a11, Kif6, Lmod1, Wrn, Ahnak2, Ylpm1, Srsf5, Klhl21, Hspb6, Coro6, Cenpt, Maml1, Enkur, Pasd1, Trim69, Cct7, Krtap12-23, Atoh8, U2af1l4, Flnb, Myh6, Gm23505, Nefh,
Krt17, Dennd1b, Bex4, Afdn, Kif1c, Grk3, Garre1, Trim21, Krt4, Nr3c1, Dynll1, Grk5, Pkp2, Abhd17a, Cspp1, Rbfox1, Nxf2, Mt3, Fto, Myo1f, Ythdf3, Tdpoz1, Krtap13, Nup98, Zwilch,
Wbp4, Pacrg, Mtrex, Eml4, Patl2, Fam161b, Pcbp1, Tuba4a, E2f7, Vmac, Trim71, Cbll1, Nup85, Gm25967, Lsm4, Chd5, Sctr, Eif4e, Mfap3, Tppp3, Spag4, Slc34a1, Isg20, Krt80, Col7a1,
Tektip1, Parp12, Unc45a, Haus3, Gigyf2, Mobp, Dnm1, Trim12c, Cir1, Krtap12-22, Krtap4-26, Rem1, Nono, Qki, Odf2, Arhgap18, Rec8, Scarna3b, Cdc5l, Eml3, Epor, Eif2s1, Akap17a, Hjurp, Rab11a,
Fam107a, Bgn, Slain2, Myh14, Col4a3, Efhc1, Mtmr12, Kifap3, Nusap1, Tmsb15b2, Rbm4, S100pbp, Saxo4, Kcnj8, Cimip2a, Hspb7, Jade1, Fam83h, Rbm10, Myl3, Tgs1, Rpl4, Isy1, H1f4, Atp2b4,
Kat6a, Tdpoz5, Bcl10, Sdc4, Larp4b, Map3k1, Akap17b, Pdlim3, Fyttd1, Erbin, Tubd1, Tpm2, Slu7, Nme1, Kat8, Slc28a1, Aurkb, Nup37, Srp54c, Tfip11, Zfp804a, Xirp2, Nanos2, Mapt, Kif13a,
Ang4, Ghr, Grin2b, Hrc, Rnf135, Ank2, Spry2, Hif1a, Akap8l, Pycard, Dctn4, Usp3, Txndc2, Nop10, Tmsb15b1, Tmod1, Rpusd4, Specc1l, Cyp2a22, Usp5, Kptn, Nme8, Krtap4-21, Akap4, Cdk13,
Sgo1, Krt27, Tdrd9, Krtap9-5, Lama2, Myo1c, Spmip10, Spmip8, Nrap, Krt10, Fyn, Des, Firrm, Kif2c, Krt24, Sf3b1, Ckap5, Mtcl3, Cbx2, Lama1, Tuba1b, Nav3, Pde4b, Rps6, Gas2l1,
Nsrp1, Coro1b, Krt85, Dsp, Pabpc4, Bag3, Fhl3, Krtap5-25, Zc3h12a, Il15, Ehmt2, Col2a1, Foxo4, Reep3, Krt84, Myh11, Fancg, Tnni3, Krtap12-20, Sart1, Fmn2, Igf2bp2, Zfp821, Pum1, Rpl17,
Ppp1cc, Sptan1, Tgfbi, Fastkd3, Krt15, Adamts10, Col9a2, Map7d2, Frg1, Kif2b, Lsm1, Smarcb1, Trp53bp1, Zfp276, Dag1, Ubash3a, Chrna3, Plrg1, Tubg1, Saa1, Tcp11l2, Pla2g6, Ccnl2, Dcxr, Adra1a,
Rtn2, Krt18, Hikeshi, Col27a1, Csrp3, Krtap12-21, Cep295, Dcp1b, Rpusd3, Spop, Tnni1, Srsf7, Lin28a, Kif3a, Krtap10-30, Alyref, Parva, Tektl1, Bcl2l11, Myo18b, Spaca9, Cry2, Nr0b1, Coro2b, Pcp4,
Uspl1, Nde1, Krt25, Spmip6, Scnm1, Kif18a, Ifi211, Krt26, Car3, Lamb3, Coro1c, Zfp638, Rp9, Krtap4-9, Synj1, Ldb3, Usp36, Gm22387, Cfap68, Chmp4b, Tubg2, Kif28, Npnt, Eif6, Cfap144,
Krt36, Map6, Tdrd7, Hspg2, Eif3b, Syne2, Tenm1, Phax, Maml2, Actn4, Myoz3, Vps72, Gsc, Fbxl4, Bicd1, Psme4, Pabpc4l, Srsf1, Lpxn, Lama4, Arc, Rreb1, Sgk1, Mir3069, Ice2,
Prpf18, Phf5a, Prx, Arglu1, Col8a1, Prpf19, Cfap45, Prpf4, Snw1, Myo5a, Gm22433, Kcna5, Keap1, Casp1, Akna, Col6a4, Cfap210, Npat, Nckap5, Syf2, Krt40, Ckap4, Hbp1, Ar, Cwc22,
Disc1, Katnal1, Topors, Pbrm1, Col5a2, Tubb4a, Map6d1, Crnkl1, Nup107, Sirt2, Nos1ap, Srrm2, Krt73, Kif17, Kmt2e, Myh10, Adamtsl5, Krt2, Nebl, Rbm27, Col14a1, Csnk1d, Krtap13-1, Cwc22rt3, Krtap4-13,
Cul3, Kif18b, Tmem232, Nuggc, Mis12, Myl1, Aspm, Aff2, Daxx, Vim, Upf1, Krt90, Fastkd1, Krtap10-22, Zar1l, Dcdc2b, Col6a5, Alkbh5, Fbp2, Smc6, Chmp6, Prrc2a, Srrm1, Pomp, Cdc20,
Gsk3a, Zc3h11a, Lamc2, Setd1b, Brd7, Dynlt3, Grsf1, Map10, Bmp10, Cimap1d, Pafah1b1, Bcas3, Cdc40, Cfap161, Sympk, Mypn, Sde2, Ift70b, Krtap4-23, Poli, Sybu, Col11a1, Sdcbp2, Sh2b2, Hck,
Fbl, Smurf2, Smc4, Bbln, Virma, Ttk, Cryab, Prpf4b, Zpr1, Asb2, Myocd, Actn3, Ky, Cct5, Cdk2, Sf3a2, Krtap4-1, Prkn, Bclaf3, Gtf2h4, Gm25624, H2ax, Kntc1, Clk2, Cnot3,
Prpf40b, Myl9, Mybph, Ndel1, Prpf31, Ssna1, Nuf2, Stub1, Sap18, Synpo, Tdrd5, Pias2, Tmod2, Thap7, Rmdn3, Cfap141, Etaa1, Thoc1, Rbm15, Krt71, Sync, Hspa1a, Tut4, Tuba1a, Zw10,
Trpv4, Meikin, Dctn2, Krtap10-21, Son, Mov10, Tdrd1, Xrn1, Cenpe, Srpk2, Krtap13-22, Fermt2, Tdpoz3, Tbxa2r, Noc3l, Tfpt, Mocs2, Dkc1, Tial1, Efcab6, Eloa, Mmrn1, Sorbs2, Prkaa1, Limk1,
Gm23119, Smarcc1, Eif4a3, Loxl1, Eid1, Tuba1c, Lamb2, Tek, Znfx1, Dvl1, Klhl22, Bmp2k, Tppp2, Tubb2a, Myh7b, Chtop, Rbm15b, Rpl7, Anapc16, Ang2, Pawr, Dusp22, Nrip1, Yes1, Mapre1,
Mfap4, Septin9, Tchp, Ell3, Myot, Cenpu, Chmp2b, Gpatch11, Mfap2, Sirt7, Pecam1, Radx, Actc1, Aldoa, Tdrd6, Ndc80, Ajuba, Cimip2b, Rac3, Ift70a2, Dnajc11, Haus7, Apc2, Meaf6, Cdk2ap2,
Cdk5rap3, Scaper, Krtap10-31, Hid1, Trub2, Meox2, Rdm1, Taf5l, Mad1l1, Ankrd23, Tmem179b, Mtcl2, Slc25a54, Dmtn, Myl7, Myh15, Ska3, Myzap, Shtn1, Slc8a3, Tnnc1, Kif14, Rexo4, Gadd45a, Kif2a,
Cnot2, Col9a3, Gm24289, Wt1, Tia1, Rhoq, Chmp2a, Haus1, Bnip3l, Emilin1, Morf4l1, Clock, Cactin, Flnc, Scarna17, Saa3, Gemin4, Lama5, Chmp4c, Chmp1a, Snrnp70, Cbx4, Krtap10-24, Arl6ip4, Ccdc85c,
Hnrnpa3, Diaph2, Nr4a1, Tdpoz8, Nup160, Svil, Plag1, Gramd2b, Zc3h14, Fsd1, Aif1l, Dpysl3, Tekt5, Radil, Tkt, Casc3, Plk2, Klhl41, Tekt2, Ttl, Lmntd2, Gm25443, Rc3h2, Dgkb, Ppp1r12b,
Rnf113a2, Atpaf2, Myod1, Cdk12, Dpysl2, Hspb3, Arhgef2, Fmn1, Odf4, Pabpc1, Bysl, Ska1, Stau1, Col9a1, Cop1, Fkrp, Gm5478, Samd4, Kif9, Pgm1, Ctps1, Rangap1, Nxt1, Cald1, Prrc2b,
Pmf1, Helz2, Tpr, Ppig, Gar1, Adamtsl3, Abraxas2, Ddx19a, Fbf1, Ppp1r16b, Dync2li1, Pde4dip, Nudt21, Tmem237, Rmi2, Gper1, Col11a2, Luzp1, Krt5, Prrc2c, Cirbp, Mettl3, Krtap10-32, Dhx15, Cdk11b,
Ddx17, Krt20, Ppp3ca, Cpsf6, Pacsin2, Kbtbd13, Myh1, Sptbn4, Scarna3a, Specc1, Prkaa2, Polr2m, Tmsb15a, Cobl, Fxr1, Ppp3cb, Lsm3, Diaph1, Srsf2, Stk19, Arhgef25, Dazap2, Col3a1, Iqch, Khsrp,
Col16a1, Dcdc2a, Tardbp, Trim63, Rbm25, Mir23a, Acta2, Nfatc4, Endov, Rpgrip1l, Mtm1, Cenpo, Tube1, Dnajb4, Grip1, Zfp446, Map9, Krtap10-27, Lsm14b, Adar, Matcap1, Casp14, Tex14, Hoxa6, Krtap4-24,
Slc8a1, Emilin2, Basp1, Mfap5, Krt78, Carhsp1, Krt32, Fam161a, Ift70a1, Ltbp4, Cacnb4, Rchy1, Ik, Crhbp, Tuft1, Acte1, Sel1l2, Shank2, Tpgs1, Eif4a3l2, Kif13b, Rbm8a, Itpkc, Exosc7, Ewsr1,
Serpinb13, Sgo2b, Pskh1, Tuba8, Tekt4, Syne1, Tnk2, Ctsh, Ago3, Ptbp1, Zfp217, Spag5, Cacna1c, Nfkbiz, Srsf10, Gtf2h2, Srpk1, Ccsap, Gm25388, Nos1, Plk3, Sugt1, Maml3, Hsph1, Krtap4-27,
Bub1, Actn1, Inppl1, Cenpw, Calm2, Cenpx, Sgo2a, Wtip, Krtap26-1, Cenph, Eppk1, Ackr2, Col4a5, Heca, Tubb4b, Kif3c, Col4a4, Pygm, Col6a3, Nefl, Thoc7, Capn6, Prpf3, Fxr2, Plec,
Col1a1, Pde4d, Pls1, Opa1, Fmr1, Zc3h12c, Igf2bp1, Lcp1, Mid2, Slc39a2, Nanos3, Htt, Krtap4-25, Slc1a4, Ang, Pierce1, Krtap10-4, Myo6, Cnot8, Ddx46, Nr4a2, Sap30bp, Tpm1, Cdk5, Krt87,
Cct3, Hsf1, Caprin1, Shfl, Cdc25c, Nhp2, Anxa5, Mbnl1, Rpl15, Gm23751, Incenp, Arhgap33os, Dmd, Rbpms, Jph1, Sec13, Bclaf1, Col5a1, Krtap3-1, Tubb5, Luc7l2, Trpc1, Saxo1, Nolc1, Smarcd1,
Cby1, Krtap4-7, Ezr, Krt86, Birc5, Kif23, Tekt3, Garin3, Cfap276, Cmya5, Rbm14, Ctps2, Glrx3, Cimap1a, Gm23442, Zfp830, Srsf4, Eftud2, Sap130, Tpx2, Ascc2, Zc3h12d, Eml1, Ythdc1, Gng12,
Shb, Fastkd5, Gm22442, Lmna, Dysf, Hdac6, Rmdn1, Clasp2, Kmt5b, Lamc1, Fhdc1, Mfap1b, Kif16b, Eln, Xpo1, Odf1, Ryr3, Kif5c, Efemp2, Dnai7, Fbxo32, Pabpc1l, Nek6, Pyroxd1, Mapre2,
Pak2, Lamc3, Ap5z1, Lmod2, Ush1g, Spast, Neb, Casq2, Prkd1, Ror2, Adgrd1, Gtse1, Ythdc2, Diaph3, Fbll1, Gas2l2, Pan3, Amot, Actbl2, Ddx3y, Clmp, Nes, Pnisr, Rpl6, Psrc1,
Atf4, Ptprh, Btbd1, Krt7, Tmem214, Gm23105, Saxo2, Krtap10-28, Smtnl1, Ncapg2, Alppl2, Snrpa1, Casq1, Cwc25, Cdc5lrt9, Gas8, Elavl1, Serp1, Cct2, Dync1h1, Lman1, Snph, 3425401B19Rik, Csrp1, Tsc1,
Marcks, Mybpc2, Lamb1, Obscn, Ppih, Gsn, Tnrc6a, Actb, Cma1, Tnrc6c, Bfsp1, Cfap52, Kpnb1, Krt13, Bpi, Gjb6, Mcrip2, Loxl2, Narf, Cav3, Loxl4, Seh1l, Hdac5, Mark2, Flna,
Myo1a, Sptbn1, Nup133, Cfl2, Lrrc49, Rtl1, Ndrg1, Dnm3, Dapk3, Cygb, Reep2, Scn5a, Brd2, Styxl2, Cdk1, Eif4e2, Lima1, Chmp1b, Wrap53, Ldlrap1, Ccnb1, Kif22, Nxf1, Gm23557, Ythdf1,
Dpp9, Ggps1, Mcrip1, Ddx42, Zbtb18, Cfap206, Cfap77, Aagab, Bub1b, Cenpf, Haus4, Ptges3, Zc3h12b, Rbpms2, Adamts4, Krt77, Sin3a, Setd1a, Camsap1, Zfp473, Lmnb2, Arf1, Bin1, Rc3h1, Pip5k1a,
Dhx30, Kif19b, Ccdc57, Glis2, Krt31, Chmp5, Nckap1, Scarna8, Brd1, Kcnab2, Mtus2, Gm22944, Zc3h8, Dusp21, Cenpc1, Kif1a, Capn3, Spef1, Kif20b, Cdk9, Pls3, Fbxw11, Ctnnb1, Nop58, Nexn,
Kctd6, Pdx1, Mex3a, Tcap, Gatad2a, Ybx1, Clip2, Spag8, Mex3b, Cep162, Ascc1, Rnf34, Myh9, Mbd4, Dbi, Myom1, Ppp4r3b, Smarcd2, Hoxd10, Gm25058, Trim30d, Wapl, Dhx9, Dyrk3, Aif1,
Eif4g1, Map2k2, Myoz2, Vcl, Dzip1, Fhl2, Fbxo22, D1Pas1, Krtap31-1, Krt76, Ahctf1, Togaram2, Src, Piwil4, Celf1, Ahnak, Zbtb16, Npm1, Gli2, Vrk1, Col4a6, Zc3h18, Parvb, Thoc3, Cfap20,
Hnrnpu, Kif27, Rmdn2, Trim30a, Bloc1s6, Ppp1r12a, Hnrnpl, Mov10l1, Krt82, Rad54l2, Fbln5, Cct4, Cfap126, Angel2, Ido1, Kif19a, Ltbp2, Macf1, Gm26489, Capzb, Col22a1, Cd2ap, Snrpn, Krtap11-1, Magoh,
Tdpoz2, Myh3, Crebbp, Igfn1, Efhc2, Haus6, Fbln7, Kif15, Hmbox1, C9orf72, Kif5b, Fam118b, Tubal3, Krt35, Smc5, Col6a1, Evpl, Krtap9-22, Myo3a, Ocm, Krt14, Kif5a, Lum, Msx2, Selenos,
Piwil2, Cdt1, Rock2, Haus5, Krt16, Treml1, Dync1li1, Ogfod1, Zar1, Cenpn, Dusp11, Fn1, Rbm11, Phf10, Pof1b, Snurf, Knl1, Exd1, Kif7, Zcchc12, Wipf1, Cdk5rap2, Rnps1, Mir1843b, Igf2bp3,
Tpt1, Bmal1, Mbd1, Rac2, Fam76a, Nme7, Whrn, Dnm2, Gm5414, Pqbp1, Gabpb1, Hspa8, Smarca4, Sart3, Col12a1, Coro7, Krt9, Srsf9, Palld, Krtap3-3, Ddx39b, Pou4f2, Kif20a, Ltbp1, Pgm5,
Wdr44, Cdc34b, Cab39, Toe1, Mefv, Bcl11a, Thoc2, Dis3l2, Ryr2, Map1b, Bfsp2, Pabpc6, Myo1b, Col4a2, Zfp106, Thsd4, Pabpc2, Rpl28, Gm26347, Noct, Eif4a1, Mta1, Ilrun, Patl1, Col6a6,
Col4a1, Mtbp, Krtap31-2, Nsun2, Col8a2, Anxa1, Dbn1, Champ1, Dlg1, Htr2a, Smc1a, Ddx28, Map1s, Cxxc1, Hipk2, Abi2, Luc7l3, Ribc2, Alyreffm3, Nme2, Krtap1-4, Prkaca, Itgb3bp, Sfmbt2, Cacna1d,
Cramp1, Iqgap1, Bod1, Arpc3, Krtap4-2, Tnnt1, Bex6, Palb2, Adamtsl4, Cwc15, Parn, Nampt, Rbm39, Msl1, Api5, Gja1, Parp4, Prpf6, Apoe, Ddx25, Myh4, Klhl40, Gsk3b, Srek1, Uhmk1,
Myo18a, Haus8, Katnb1, Tert, Tdrkh, Gm24143, Pinx1, Saa2, Slc2a1, Hax1, Smg1, Dst, Ago4, Clip4, Dync1li2, Ell, Gm24718, Ilk, Nin, Inpp5d, Homer1, Lsm6, Kpna2, Fbln1, Akap13,
Ctr9, Tcp11l1, Dctn3, Ppie, Ankrd2, Myl4, Cdc42, Rbm8a2, Ctsg, Nbr1, H3f3c, Eif4enif1, Apbb1, Krtap10-10, Ribc1, Reep4, Krt33b, Dcp1a, Myh13, Lama3, Ring1, Coil, Pdlim5, Krt33a, Actg2,
U2af1, Rad18, Cenpq, Dcp2, Flacc1, Trip10, Krt6b, Hcls1, Pin1rt1, Smndc1, Gfap, Coro1a, Fam76b, Slain1, Hsf4, Smu1, Asz1, Wdr47, Tppp, Emilin3, Ddx6, Krt23, Arid2, Myh7, Krtap1-5,
Cnot1, Hspa1b, S100a1, Pmp22, Pias1, Krtap31-3, Krtap10-33, Piwil1, Tpm4, Scn8a, Csnk1a1, Synpo2, Tnni2, Scarna13, Tbcb, Clip3, G3bp1, Edc4, Rassf2, Zfp36l1, Krt42, Gm25492, Gck, Spout1, Nbdy,
Edc3, Krtap4-6, Krt19, Gpatch2, Calm1, Cdyl, Dgkq, Tlk2, Tubb6, Abra
